Phenotype: environmentally induced seizures
Species: Rattus norvegicus
Database: Rat Genome Database, Mammalian Phenotype annotations
Description: seizure activity response due to changes in ambient habitat including room temperature, lighting, sounds, touching, and/ or moving cage
Identifier: MP:0009358
Parent terms: is a abnormal seizure response to inducing agent
Child terms with annotated genes: audiogenic seizures (3)

Genes whose perturbation gives this phenotype (2):
- Kcna1 (potassium voltage-gated channel subfamily A member 1): PMID:22206926
- Cntnap2 (contactin associated protein 2): PMID:28364455

Further genes annotated to more specific terms (3):
- Lgi1 (leucine-rich, glioma inactivated 1)
- Lig1 (DNA ligase 1)
- Wwox (WW domain-containing oxidoreductase)
